Organism: Homo sapiens
Source: Harmonizome

adenine nucleotide transmembrane transporter activity: SLC25A17, SLC25A24, SLC25A42, SLC25A6, SLC35B2
  Catalysis of the transfer of adenine nucleotides (AMP, ADP, and ATP) from one side of the membrane to the other. (Gene Ontology, GO_0000295)
udp-n-acetylmuramate dehydrogenase activity: AGPS, AOX1, D2HGDH, DHCR24, LDHD, XDH
  Catalysis of the reaction: UDP-N-acetylmuramate + NADP+ = UDP-N-acetyl-3-O-(1-carboxyvinyl)-D-glucosamine + NADPH + H+. (Gene Ontology, GO_0008762)
mitochondrial light strand promoter sense binding: LONP1, TFAM
  Interacting selectively and non-covalently with the sense strand of the light strand promoter, a promoter located on the light, or cytosine-rich, strand of mitochondrial DNA. (Gene Ontology, GO_0070363)
betaine-aldehyde dehydrogenase activity: ALDH7A1
  Catalysis of the reaction: betaine aldehyde + NAD+ + H2O = betaine + NADH + H+. (Gene Ontology, GO_0008802)
n-sulfoglucosamine sulfohydrolase activity: SGSH
  Catalysis of the reaction: N-sulfo-D-glucosamine + H2O = D-glucosamine + sulfate. (Gene Ontology, GO_0016250)
rho gdp-dissociation inhibitor binding: PLXNB3, RAC1
  Interacting selectively and non-covalently with a Rho GDP-dissociation inhibitor protein. (Gene Ontology, GO_0051022)
tubulin deacetylase activity: HDAC6, SIRT2
  Catalysis of the reaction: N-acetyl(alpha-tubulin) + H2O = alpha-tubulin + acetate. (Gene Ontology, GO_0042903)
purine nucleotide transmembrane transporter activity: ABCC11, SLC25A17, SLC25A24, SLC25A42, SLC25A6, SLC35B2
  Catalysis of the transfer of a purine nucleotide, any compound consisting of a purine nucleoside esterified with (ortho)phosphate, from one side of a membrane to the other. (Gene Ontology, GO_0015216)
retinol o-fatty-acyltransferase activity: AWAT2, DGAT1, DGAT2
  Catalysis of the reaction: acyl-CoA + retinol = CoA + retinyl ester. (Gene Ontology, GO_0050252)
l-tyrosine aminotransferase activity: TAT
  Catalysis of the transfer of an amino group from L-tyrosine to an acceptor, usually a 2-oxo acid. (Gene Ontology, GO_0070547)
double-stranded dna 3'-5' exodeoxyribonuclease activity: APEX1, APEX2
  Catalysis of the sequential cleavage of mononucleotides from a free 3' terminus of a double-stranded DNA molecule. (Gene Ontology, GO_0008311)
histone deacetylase inhibitor activity: SKI, UCN
  Stops, prevents or reduces the activity of histone deacetylase, which catalyzes of the removal of acetyl groups from histones, proteins complexed to DNA in chromatin and chromosomes. (Gene Ontology, GO_0046811)
tyrosine 3-monooxygenase activator activity: PARK7
  Interacts with and increases tyrosine 3-monooxygenase (tyrosine hydroxylase) activity. (Gene Ontology, GO_0036470)
udp-glucose:glycoprotein glucosyltransferase activity: UGGT1, UGGT2
  Catalysis of the addition of UDP-glucose on to asparagine-linked (N-linked) oligosaccharides of the form Man7-9GlcNAc2 on incorrectly folded glycoproteins. (Gene Ontology, GO_0003980)
atp-dependent polydeoxyribonucleotide 5'-hydroxyl-kinase activity: CLP1, N4BP2, PNKP
  Catalysis of the reaction: ATP + 5'-dephospho-DNA = ADP + 5'-phospho-DNA. (Gene Ontology, GO_0046404)
single-stranded dna 5'-3' exodeoxyribonuclease activity: EXO1, EXO5
  Catalysis of the sequential cleavage of nucleotides (such as mononucleotides or dinucleotides) from a free 5' terminus of a single-stranded DNA molecule. (Gene Ontology, GO_0045145)
double-stranded dna 5'-3' exodeoxyribonuclease activity: EXO1
  Catalysis of the sequential cleavage of mononucleotides from a free 5' terminus of a double-stranded DNA molecule. (Gene Ontology, GO_0051908)
uroporphyrinogen-iii synthase activity: UROS
  Catalysis of the reaction: hydroxymethylbilane = H(2)O + uroporphyrinogen III. (Gene Ontology, GO_0004852)
dna-3-methylbase glycosylase activity: MPG
  Catalysis of the reaction: DNA containing 3-methylbase + H2O = DNA with abasic site + 3-methylbase. This reaction is the hydrolysis of DNA by cleavage of the N-C1' glycosidic bond between the damaged DNA 3-methylpurine or 3-methylpyrimidine base and the deoxyribose sugar to remove the methylated base, leaving an apurinic or apyrimidinic site. (Gene Ontology, GO_0043733)
inositol monophosphate 1-phosphatase activity: IMPA1, IMPA2, BPNT2
  Catalysis of the reaction: myo-inositol 1-phosphate + H2O = myo-inositol + phosphate. (Gene Ontology, GO_0008934)
lysophosphatidic acid phosphatase activity: ACP6, ACP3
  Catalysis of the reaction: lysophosphatidic acid + H2O = phosphate + monoacylglycerol. (Gene Ontology, GO_0052642)
single-stranded dna 3'-5' exodeoxyribonuclease activity: EXO5, ISG20, MEIOB
  Catalysis of the sequential cleavage of mononucleotides from a free 3' terminus of a single-stranded DNA molecule. (Gene Ontology, GO_0008310)
l-allo-threonine aldolase activity: SHMT1, SHMT2
  Catalysis of the reaction: L-allo-threonine = glycine + acetaldehyde. (Gene Ontology, GO_0008732)
n-acylneuraminate-9-phosphatase activity: NANP
  Catalysis of the reaction: N-acylneuraminate 9-phosphate + H2O = N-acylneuraminate + phosphate. (Gene Ontology, GO_0050124)
cadmium ion transmembrane transporter activity: SLC11A2
  Catalysis of the transfer of cadmium (Cd) ions from one side of a membrane to the other. (Gene Ontology, GO_0015086)
neurotrophin trkb receptor binding: BDNF
  Interacting selectively and non-covalently with the neurotrophin TRKB receptor. (Gene Ontology, GO_0005169)
transmitter-gated ion channel activity: CHRNA9, GABRB3, GLRA1, GLRA2, GLRA3, GLRA4
  Catalysis of the transmembrane transfer of an ion by a channel that opens when a specific neurotransmitter has been bound by the channel complex or one of its constituent parts. (Gene Ontology, GO_0022824)
phosphatidylinositol trisphosphate phosphatase activity: INPP4B, INPP5J, INPP5K, PTEN, TPTE2
  Catalysis of the reaction: phosphatidylinositol trisphosphate + H2O = phosphatidylinositol bisphosphate + phosphate. (Gene Ontology, GO_0034594)
d-serine ammonia-lyase activity: SRR
  Catalysis of the reaction: D-serine = pyruvate + NH3. (Gene Ontology, GO_0008721)
methylmalonate-semialdehyde dehydrogenase (acylating) activity: ALDH6A1
  Catalysis of the reaction: 2-methyl-3-oxopropanoate + CoA + NAD+ = propanoyl-CoA + CO2 + NADH + H+. (Gene Ontology, GO_0004491)

Collection: GO Molecular Function Annotations 2015
